Phenotype: intestinal cell proliferation variant
Species: Caenorhabditis elegans
Database: WormBase phenotype annotations
Description: Any variation in the processes that govern the expansion of intestinal cell populations compared to control.
Identifier: WBPhenotype:0000092
Parent terms: is a cell proliferation variant; is a cell physiology phenotype; is a intestinal cell development variant; is a intestinal physiology variant

Genes whose perturbation gives this phenotype (2):
- C33D12.17 (ncRNA): (allele) WBPaper00032309
- ceh-31 (Homeobox protein ceh-31): (allele) WBPaper00032309
